Organism: Homo sapiens
Source: Harmonizome dataset DISEASES Text-mining Gene-Disease Association Evidence Scores 2025 (part 1 of 2)
Set type: disease
Association: gene-disease associations from automated text-mining of biomedical literature
Measurement: association by text-mining

Genes (4741):
DMD, CKM, CKMT2, CKMT1B, CKB, SMN1, SMN2, MSTN, FBXO32, DYSF, UTRN, DAG1, MYH14, MYOD1, RYR1, TRIM63, LAMA2, MYOG, SGCA, CAPN3, IFIH1, PAX7, DMPK, FKRP, EMD,
MORC3, PIK3C2A, TTN, TRIM33, SGCD, SGCG, DUX4, MBNL1, LMNA, MTM1, MB, MYOT, HMGCR, FKTN, MYF5, MYH6, IL6, TNF, NEB, GNE, CAV3, IGF1, VCP, CRP, CNBP,
TRIM21, EXOSC10, TARDBP, PPARGC1A, INS, SMCHD1, FLNC, POMT1, POLG, SLCO1B1, ALB, PABPN1, MBNL2, MYH7, POMT2, MYH2, DNAH8, TGFB1, MTOR, IL1B, POMGNT1, COL6A1, SELENON, MYF6, AKT1,
SGCB, SOD1, ANO5, YIPF1, ACTA1, MBNL3, DNM2, C9orf72, GAPDH, CD4, SNRNP70, TWNK, AGRN, CD8A, CELF1, CLCN1, RYR2, LSM2, GPT, TCAP, ACVR2B, FST, COL6A2, ATP2A1, FUS,
PLEC, BAG3, IFNG, MYH3, MYH4, LDB3, NT5C1A, COL6A3, HTT, HARS1, TPM2, SSPN, MUSK, SYNE2, CACNA1S, FOXO3, TNNT1, SQSTM1, ACTB, SYNE1, ACE, KBTBD13, DNAJB6, LMOD3, KLHL40,
MFN2, HNRNPA1, MYH1, IL1A, LAPTM4A, IL10, DTNA, TRIM72, ETFDH, CYCS, AR, TNNT2, SUN1, PXDN, TFAM, PXDNL, SCN4A, MYBPC3, ACTN2, LAMP2, PAX3, FOXO1, STAC3, SAE1, STIM1,
HSPA4, GMPPB, GEMIN2, FN1, SLC25A4, MYMK, SIRT1, HSPB8, TNNT3, CASP3, FGF2, SUN2, TP53, ITGA7, MATR3, PYGM, MYH8, BICD2, TRIM54, CPT2, BIN1, HARS2, TPM1, FMR1, IFNA1,
RPS6KB1, CCL2, CRYAB, HSPG2, CASQ1, PPARG, AARS1, LMNB1, PIK3CG, PIK3CD, CALM3, PIK3CB, FXN, AGT, TPM3, PIK3CA, TTR, CYP3A4, DOK7, TNNI3, FRG1, SCN5A, NFKB1, LARGE1, RO60,
TARS2, CS, AARS2, MYPN, POMC, BECN1, PINK1, MYOZ1, MGAM, CALML6, POLG2, ACTN3, APP, CALML4, CALML5, CALML3, VCL, PNPLA2, MYL1, SI, STAT3, IL17A, RAPSN, BDNF, POMGNT2,
CD68, IL4, SNCA, KLHL41, GDF15, GDF11, TRIM24, PTPRC, TRIM32, BCL2, MYBPC2, CXCL8, IL2, CHD3, ATG7, NAIP, MYC, TARS3, MYL2, INSR, MAPT, DES, IGHMBP2, LEMD3, ULK1,
BNIP3, VDAC1, CSRP3, ACADVL, FGF21, RXYLT1, NPPB, DGUOK, PCSK9, SMAD2, GFAP, FNDC5, MEF2C, CFTR, SNTA1, CHKB, HNRNPDL, MAP1LC3B, PTH, ATXN2, MYBPC1, PPARA, AMPD1, REN, HNRNPA2B1,
SLC2A4, CFL2, CTLA4, TARS1, UNC45B, DNM1L, FRG2, LTBP4, LEP, PUS1, TNNI2, TRDN, LMNB2, POMK, PRTN3, RRM2B, TMOD4, CHCHD10, CTNNB1, EXOSC9, PRKN, IL18, TIA1, HSP90AB1, EGF,
FLNA, COQ2, NOS1, UBQLN2, TLR4, LRIF1, CHD4, CAPN2, APOE, HSP90AA1, SLN, DCN, MFN1, GSK3B, YARS2, TMOD1, ATXN3, CD34, HLA-DRB1, JUN, MYL3, ACTC1, ATG5, CAVIN1, NEFL,
NCAM1, MTMR14, B3GALNT2, COX4I1, FHL1, TNNI1, CAPN1, GPX3, OBSCN, GHRL, PIK3C3, LPL, HDAC9, ACE2, CXCL10, COIL, CRPPA, RYR3, GPT2, NOTCH2NLC, CD274, FIS1, CAV1, SURF1, DYNC1H1,
IFNB1, LGALS4, FGF8, MTMR2, PECAM1, APOB, FGF7, COL1A1, RBM20, GPX2, MAPK3, ZMPSTE24, TMEM43, FGF4, GPX7, FGF6, SETX, GPX6, SMAD3, NEFH, GPX8, CCN2, FGF17, FGF18, HIF1A,
GPX5, VAPB, FGF5, CEBPD, PPIF, FGF10, GDNF, MMP9, FLNB, COX10, FGF20, GABARAPL1, FGF16, SYNC, FGF9, FGF3, ANKRD2, FGF22, SPP1, CDH15, SPG7, CAST, MICU1, NOTCH2NLA, ATP2A2,
CYP2C9, ATXN7, NGF, ADIPOQ, IRS1, CYBB, MCU, SOX2, H3-3B, H3-4, LMOD2, TRAT1, RPE65, UCP1, MTMR1, H3C13, ACHE, H3-5, H3C12, SUCLA2, GAA, ACVR2A, PDCD1, IARS2, COLQ,
GJA1, IL15, HDAC4, HNRNPC, ICAM1, TRAPPC11, LY86, CENPB, MYOF, ZSCAN4, SRF, TOR1AIP1, COQ8A, DPM3, KLF4, TLN2, UCP3, TNFSF12, SSB, PRKACA, MUC1, TLN1, POU5F1, DICER1, PRKACG,
JPH2, PLS3, MX1, MAP1B, MYOZ2, MEF2A, CD19, TBP, HSPB7, EGFLAM, HSPA8, BGN, PRKACB, NR3C1, SRC, RHOA, FBL, TK2, PPIG, LOC107985101, CHRNA1, TOMM20, MPO, SLC22A5, GLB1,
ORAI1, DNAJB1, SRSF1, ISCU, NDUFS4, PTEN, SIX5, ITPR1, TNFSF11, IL13, VCAM1, NDUFB8, ACTG1, LBR, COQ9, TMOD3, TRIM43, TFEB, SPEG, OPTN, ITGAM, HSPB1, MPV17, CHRNE, TLR7,
GATM, TMOD2, CREB1, PDGFRA, ATXN10, DTNB, CSF2, ATXN1, BANF1, CACNA1C, GCG, PHGDH, HPRT1, CACNA1A, GDAP1, SYNM, NPPA, HADHA, DCTN1, CD44, VWF, SDHA, CST3, NRXN2, RPTOR,
MECP2, TNFSF13B, ATP4A, ACO2, ETFB, ATP12A, CHMP2B, GBE1, AGL, LPIN1, FOXP3, RNASEH1, LDLR, PPARGC1B, SOD2, PKM, CTSL, UBA1, SIL1, EIF4EBP1, THY1, BAX, ATG12, NFE2L2, MEGF10,
LAMP1, NOS3, GYS1, JPH1, MYOM3, ALS2, HSPB3, CTRL, MAP1A, B2M, COX15, BGLAP, CHRNG, TLR9, FGF13, FKBP1A, ISL1, BANF2, SCO2, RNMT, EIF4E, F9, SNTB1, PPARD, NES,
KLF15, ANKRD1, LIPE, HACD1, HSPA5, CTSS, TAC1, HSPB2, NANOG, PGK1, CHAT, TNPO3, DCD, EGFR, PFN1, PDSS2, NRXN1, F2, MFF, BMP4, ACVR1B, SIRT3, ATXN3L, ENTPD2, CXCR4,
ENO3, HLA-DQA1, CSF3, CCDC78, NFKBIA, MYO18B, YIPF7, COQ4, IGF2, UPF1, ADRB2, NLRP3, ACAD9, PABPC1, NBR1, SGCE, OPA1, MYL4, GABARAPL2, IARS1, PKP2, STAT1, COL1A2, CASP1, CELF2,
UQCRC2, ABHD5, DDX20, MYOM1, PDLIM3, IFNA2, PRKAG2, PDSS1, F3, ELN, RPS6, PCNA, ITGB1, CNTF, NARS2, COL4A1, STUB1, FOS, PYGL, PLIN1, SECISBP2, PDK4, PYROXD1, DROSHA, TRPC1,
B4GAT1, YARS1, CASQ2, TNMD, TRPV4, LRP12, FBN1, SYNE4, SPG11, PYGB, CCL5, BCL2L1, QDPR, C3, COL12A1, CAVIN4, MBD3L2, COL3A1, DSP, TBK1, KCNA3, HNRNPH2, PGAM2, B4GALNT2, TXN,
SRL, AGK, CXCL12, DPM2, YY1, CFL1, SRSF2, CD28, ITPR3, PABPC1L2A, ETFA, PTGS2, SMAD9, MMP3, TNFRSF1A, HSPA9, HSPB6, SUCLG1, HNRNPH1, HGF, LARGE2, LIF, CTSB, TRAF6, IL5,
GRN, LOX, CCR5, HMOX1, ENG, SERPINA1, EPO, GEMIN5, AGO2, IGF1R, KHDRBS1, CYP2D6, DPM1, GYG1, STRAP, CCL3, MAF, ACO1, DNAJB2, CHRND, EIF3F, ELAVL1, FIG4, GSN, NRF1,
TYMP, TRMU, HDAC6, TLR2, HBB, FGF23, JPH3, LEMD2, DNMT3B, TLR3, TIMP1, EIF2AK2, CD80, UCP2, ESR1, TNNC2, FKBP1B, HLA-B, TNFRSF12A, DCPS, EDN1, AFG3L2, CD36, SLC25A20, SCARB1,
PLA1A, SRP54, RBCK1, CD86, JAK1, POTEF, KCNJ2, PLEK, CXCL9, IFNA17, CANX, RARS2, PABPC5, HDAC1, SNRPD1, EP300, SCARB2, FXR1, LMOD1, MUTYH, MAP1S, BBOX1, COQ6, SUMO1, PRF1,
PLEK2, GATA4, EXOSC3, MRC1, VRK1, XDH, POPDC2, FBXL4, PARK7, RUNX2, DDIT4, MYD88, CTSD, PSEN1, SDHB, ATM, PLPP7, PPP1R12C, CD163, CD40, IL7, JAK2, SLCO6A1, KIF5A, UBTF,
CTCF, TRPC3, TBL1X, BCS1L, CASP9, SPAST, EEF1A1, TNFRSF25, DNA2, COQ8B, COQ7, LARS2, XBP1, MBP, KCNH2, PABPC4L, U2AF2, LRRK2, CYP2C19, RBM8A, IFNA4, XIRP1, FDX2, APOA1, MEF2D,
KIT, SSBP1, TNFRSF11B, RBFOX1, BMP7, GJB1, DPAGT1, MICU2, TGFBR1, ATF4, ATF6, NOX4, NR3C2, CDKN2A, ACTN1, NT5E, LMO7, TFRC, FCGR3B, GSR, IFNA10, PSMB8, KAT2B, FCGR3A, IFNA7,
IFNA5, IFNA13, IFNA21, IFNA6, IFNA8, SHH, CASP8, PHKA1, IFNA16, IFNA14, PFKM, ESRRA, SLCO1B3, POLRMT, SBF2, MAPK14, KL, SNRPD3, MMP2, CCND1, HMGB1, ANK2, MGME1, CTNS, BCHE,
ASPH, SERPINE1, MYH13, BACE1, LIN28A, PDE5A, POSTN, ADA, IKBKB, AMPH, FASTKD2, SNTB2, BMP2, TGFB2, LAMA1, WNT7A, MSTO1, FER1L5, GABARAP, KEAP1, ISG15, SMAD4, GHSR, POGLUT1, MYOM2,
CMYA5, BSCL2, CYP3A5, MIEF2, RBFOX3, SOST, CCR2, MYOCD, DNMT1, ADSS1, CCL4, NDUFS3, DOLK, VKORC1, PAX6, HDAC3, CDC42, CDH17, CXCR3, TMEM38A, HDAC2, IGFBP3, DNM1, DARS2, BNIP3L,
EIF2S1, AGTR1, CD40LG, OTOF, GZMB, OMA1, CAPZA2, H2BC21, TSC2, MTO1, PTBP1, CEP290, PABPC3, CAPZA1, MYL6, NR0B1, SYPL2, PDGFRB, CHCHD4, SYN1, PRSS12, KCNA4, SCIN, SNRPC, HSPA1B,
PURA, CDKN1A, FLAD1, RPS6KB2, LONP1, ATG13, ILK, LGALS3, GFPT1, KCNQ1, FAM111B, TGFB3, CGAS, PABPC1L, PVALB, STIM2, PEG3, NDUFV1, FKBP14, PRNP, KARS1, NAMPT, ADAR, MAPK8, SARM1,
NDUFA9, IRF3, SYP, PIK3R4, YME1L1, KNG1, NRAP, EIF2AK3, POPDC3, ERBB2, MAPK11, ANK1, TOR1A, S100B, BRCA1, CA3, TRPV1, SLC2A1, HADHB, CAMK4, CALR, SV2A, CD38, NPY, TRIM55,
ACAN, ANXA5, IMMT, NDUFS2, NMRK2, SLC6A8, COX4I2, RBFOX2, EIF4G1, NEBL, KDR, UCN, TMEM70, LDHA, MYH7B, SCN1A, INPP5K, ALPL, DSG2, TMTC4, ACVR1, ELAVL4, SPARC, COL4A2, TRIM8,
H6PD, AIF1, ACADM, MDM2, SREBF1, CXCL1, UBXN6, MRLN, DPP4, UCHL1, CAMK2G, TPO, CPT1B, TRPC6, PARP1, VPS13A, TG, ANXA2, SH3TC2, CP, FBXO40, UBE3A, UFD1, RAB5A, KY,
ABCG2, CRYAA, ATP7A, ANXA6, GTPBP3, JPH4, MAP1LC3A, IFNAR1, FMOD, ATG16L1, ATN1, ATG14, LCN2, FOXO4, IL6R, NUCLEOLIN, IL1RN, NDUFS1, CDK5, EGR1, NOP56, RB1CC1, PABPC4, FABP3, SOX9,
HTRA2, GK2, TH, RABIF, ELP1, ERVW-1, HP, CRH, TMTC3, CHODL, APOC3, HNRNPK, ITGAX, PGK2, UNC13A, MME, ZCCHC13, HLA-A, GK, TIAL1, SLCO1A2, GJB2, TMEM11, G3BP1, FURIN,
IL22, ALG14, RHEB, SACS, NFATC1, SBF1, SYNE3, CD300C, ATG3, SLCO2B1, HNRNPR, ATF5, NARS1, EEF2, NTF3, GLA, NPLOC4, FASLG, PSEN2, GEMIN8, SGCZ, DNTT, FER1L6, OTC, KAT2A,
SFTPD, ERN1, APTX, HLA-DQB1, NID1, FSTL3, WIPI1, TRPV2, SRSF6, IRF7, CHCHD2, HCN4, IL33, CLN3, TFB2M, MAPK12, TRA2B, TERT, TRIP4, GOLPH3, THBS1, NFIX, IGFBP5, EXOSC8, UQCRFS1,
COQ5, NGFR, LAMA4, SPTAN1, HSPD1, SELE, GJA5, CAPNS1, SMAD7, NF1, FHL2, DLG4, CCL8, MAG, ABCB1, NLRC4, PITX2, SIRT2, KIAA0319L, CAV2, PMP22, NRG1, COL6A6, NUP153, ACTG2,
CARM1, CNTNAP2, C4A, TMEM41B, MOG, MTERF1, JAG1, PLG, DGCR8, TBX5, SLC1A2, PXN, KRAS, AHNAK, SYNPO2, SRY, CYP2C8, CCL11, BMP1, THBS4, VTN, SRSF3, MUL1, DSC2, SOCS3,
BAG1, KHSRP, COL7A1, GIPC1, PTPN22, AVP, VARS2, GFRAL, IKBKG, PIWIL1, GARS1, TYK2, SDHC, PSIP1, AMBRA1, PSMB9, HNRNPA3, CSF1, CALCOCO2, GFER, MMP1, UBR2, LRP4, PRKDC, CXCR5,
UBE4A, SOX1, NEFM, TUBA4A, MEFV, ARG1, ENO2, PIWIL4, LUM, CPT1C, MIEF1, PIEZO2, NTRK1, NOTCH3, TBX1, NOG, IBA57, CD63, MMEL1, EZH2, TFB1M, RILPL1, GEMIN6, NOTCH1, FGF1,
PPIA, RAG2, HNRNPU, G6PD, GUSB, DST, FGFR1, FABP4, ANO10, COL5A1, BRAF, REL, PFN3, RELA, FUNDC1, SIRT6, CUL3, CLPP, CDK4, RANBP2, USP6, EWSR1, MCOLN1, ASCC1, MMP13,
PLEKHM3, CCR7, SCO1, COL18A1, PUS3, RAG1, GEMIN4, ICOS, FXR2, TMTC2, DENR, TMC6, DUXA, NFS1, MRTFA, COL17A1, COL2A1, MAOB, SIGMAR1, SRSF9, SNRPB, XIAP, WAS, GAP43, AIRE,
NKX2-5, VARS1, RASA1, MYLK2, PFN4, MYOZ3, DMWD, NEDD4, MAP2K1, CX3CL1, CNTN1, NPC1, TMEM201, CHD7, COQ3, ZNF44, DUXB, CDH1, DLK1, GCNT2, PARL, ZNF569, SLC25A6, ZNF629, PRKG1,
RHO, SST, PRMT5, EIF2AK4, ZNF436, DNAJC19, RHOT1, ZNF501, SYNCRIP, PTBP2, PGM1, AGER, EPG5, ANXA1, ZNF763, NFU1, UBE2S, PTHLH, PIKFYVE, UPF2, IDUA, STK11, WNT3A, IDH2, SNRPA,
ACTA2, H4C6, XRCC6, COL6A5, ULK2, TJP1, CDH5, ZPR1, PITX1, ATF3, IRF5, TCF3, HSP90B1, SMARCA4, HADH, ANXA8, IL3, BCL2L11, SLC5A2, SFPQ, MAPK1, FSTL1, XPO1, CHRNB1, ENO1,
GAMT, USP19, TPMT, STRIT1, PCSK4, GH1, PRKCA, HSCB, ABL1, STMN2, NCF1, MMUT, CDH2, GEMIN7, SELL, CTRB1, COMP, GLRX5, TGFBR2, EARS2, SDC1, IFI44L, PNMA2, MYO5A, ECHS1,
FCGRT, SLC8B1, AK1, UBE4B, IGF2R, RSAD2, ACADS, CTRB2, DNMT3A, H2AC18, RICTOR, APAF1, KLHL9, LYRM4, COX6B1, CLU, CD27, APOBEC2, CETP, TUBB3, RETN, RETNLB, HLA-C, PRDM16, PRL,
MCAT, KLHL31, NHLRC1, ATP5F1A, STAT5B, ELANE, H2AC20, REEP1, FBN2, NDUFV2, FYN, PAPOLA, MTR, CD55, CHST14, MORC2, MAVS, COX5A, HNRNPF, UGT1A6, TNFRSF1B, CXCL11, CENPA, RRM1, SMG1,
EIF4A1, STAT4, ERVFRD-1, OSTN, OLIG2, MET, PTK2, TCHP, EIF4A2, MAOA, UQCRC1, CBS, CREBBP, GOT2, LEUTX, ALDH7A1, CD9, PROM1, PC, SARS2, ERV3-1, SOX6, SYN3, SERPINH1, PPP2R2B,
CXCL13, SYN2, IL2RG, ORAI2, AKT2, SMARCD3, CFAP410, OPA3, HNRNPD, GAD2, IL9, H4C7, XPO5, RRM2, EEA1, DIABLO, TIMP2, IL2RA, SP7, ATG10, NOD2, TMPRSS2, TSEN54, CHUK, ABCA1,
PAPOLG, SELP, USH2A, ANGPTL3, TLR8, MSH3, ANK3, NQO1, CAPN5, PRKD1, CCK, IL1R1, NDUFAF1, RAB11A, COX6A2, AMPD3, TOMM22, NEUROG2, RPL13A, XRN1, PAPOLB, ENDOG, ASAH1, NPC1L1, SEPSECS,
SNAP25, EEF1A2, CEBPB, ORAI3, COX7A1, ACP5, AFP, IRS2, SLC25A42, UGT1A4, JAK3, PIEZO1, NCALD, DDC, COL22A1, BOLA3, HNF4A, AIFM1, DKK1, XRCC5, GADD45A, STAU1, WFS1, TNFRSF10A, BICD1,
TRIM28, PNPLA8, SYT2, PRMT1, F8, ACADL, TMPO, RPLP0, CDK1, CALB1, FEN1, CTSK, NOS2, LGI1, LRPPRC, APOH, ZFAND5, EXOSC2, RUVBL1, UGT1A1, SNRPN, ALDOA, CAMP, TOMM40, MYL9,
ANXA11, SIX1, IDO1, MCUR1, LPIN2, PPID, SCN8A, GPX4, PLA2G6, KCNMA1, TEK, ACLY, FARS2, SDC4, ATP13A2, AKAP6, VIM, RING1, UNC119, CAMK2A, MACF1, TGM2, UGT1A8, ADRB1, SMPD1,
LHX3, NEXN, CDA, UGT1A10, POLR3A, IGFBP2, WRN, IDH1, NDUFS8, UGT1A7, CDK2, DUSP1, HNRNPL, SPTBN4, AGRP, ATG101, SRPK3, STAT5A, ADCK2, TOMM70, OBSL1, CEBPA, ASH1L, UPF3B, PCNT,
DRP2, ANGPT1, IFIT3, SLC18A3, SYT1, COL15A1, PLP1, APLN, SELENOP, MARS2, CTTN, SPRY1, ADAM12, CAPZB, UVRAG, PTPN11, SORBS2, DPYSL5, TREM2, MYH11, MYH9, CPT1A, DUOX1, RUNX1, PPP3CA,
LAMB1, SKP1, ALK, TPI1, CD52, SAMHD1, MADD, SDHAF1, PDE4A, IFIT1, ACOX1, MSS51, NFASC, YAP1, MYL7, SUV39H1, SLC8A1, DDIT3, UBC, TUBA1A, HNRNPM, IFI27, SEMA3A, SARS1, TNXB,
RPGR, CX3CR1, WASL, MICU3, ANG, CLN6, RBMX, CCL7, ATAD1, CAMK2B, ABCC9, PPIB, SCN2A, KLB, HAMP, UPF3A, GOSR2, WARS1, UBE2K, ALPP, RPL32, CD5, PLEKHG5, NUMBL, NTRK2,
SCN10A, OCRL, SP100, KCNJ11, MDH2, PDHA1, CNTNAP1, TP53BP1, PIK3C2B, G6PC2, MYO7A, FAH, GTF2H2, GHR, MMP14, TCF4, STING1, PAH, KCNE1, TPM4, USP14, IFNK, ESRRG, MTMR6, BMPR2,
NUBPL, CHCHD3, ABCB7, MAPK13, ADGRG1, CHI3L1, SAA1, PSMD4, FYCO1, AGO1, NOVA1, UNC45A, RIPK1, AFF2, HCLS1, RNF31, MARCHF5, PSMB4, PSMB10, DHFR, COX5B, IFI44, G6PC3, KCNA5, SNRPD2,
EGR2, GAN, NDUFS7, ATP5F1B, NRCAM, PHKB, HRAS, OXT, TBX21, KCNA1, NUMB, IL7R, JUP, TMTC1, HOMER1, KITLG, CD47, APOBEC1, ETHE1, SLC17A7, RELN, RELB, SESN2, SELENOT, PDCD1LG2,
MTHFR, WT1, B3GAT1, SLC39A14, RMDN3, COX6A1, IRF1, SLC35A2, INF2, CD81, POLI, SERF1A, SOX10, SLC25A3, PTGS1, KHDC1L, ITGB2, ALPK3, BTK, FAS, EPRS1, OSM, MRPS22, TNRC6A, PIF1,
WNT5A, MNX1, KCNJ10, EIF4A3, GRB2, GDF2, PMM2, TNPO1, TMEM126A, CD59, SPTLC1, ANKRD23, BCL11A, RAB6A, ANPEP, FCGR1A, FAM107B, SMPX, LPIN3, MCL1, THBD, CAPN6, RNPC3, ANO2, STAT6,
NCOR1, LIX1, WNT1, EHMT2, YWHAQ, NDUFAF5, HLA-DQA2, PRDX3, ATG4B, CASP6, LTF, ERF, TACO1, CTF1, CACNB1, SLC6A3, NKRF, ISCA2, U2AF1, TTC19, TRNT1, AFM, ZUP1, HNRNPAB, CYP1A2,
SIGLEC1, CD276, NDUFS6, SGK1, KCNJ8, CYP2B6, SMG6, KIF1A, WIPI2, SLC35A1, ANO3, GH2, AGPAT2, NDUFA5, MBL2, ESR2, ALPI, PSMC4, GOLGA2, PLAT, DHX9, VPS35, KCND3, OGA, LAMC1,
LARS1, SUN3, SLC25A5, STAT2, ATP7B, BECN2, SCX, ABCA4, SREBF2, MPZL1, GLRX, SLC25A12, TBC1D1, FHOD1, SLC40A1, IL31, CRYGS, GDF5, ITGA6, CSF1R, ANO6, APOC2, PSMD5, AREG, EHD2,
TNFRSF11A, LOC112694756, RMND1, HAND2, IRAK1, SRSF4, MICOS13, YBX1, ALAS1, FUT4, INA, PNMA3, IDS, CYP4F2, CAPN9, UBQLN1, SLMAP, DUOX2, GLE1, OGN, NRP1, MAP2, CCL21, SMG7, CD69,
ST13, FCGR2B, DSC3, FOXG1, AMPD2, GALC, BCR, PLIN4, PNPT1, ALPG, VAPA, CHML, SELENOS, HSD11B2, IL3RA, CREM, SDC3, VDAC2, TEFM, CLEC4C, NDUFA1, LCK, BLK, ZFYVE1, KRT14,
MYBPH, MYL6B, DACH2, NFATC3, CEACAM5, ATL1, SLC16A2, CAPN10, ZNF609, CAMKK2, SYT7, XIRP2, LRP5, SDHD, ELAC2, BRD4, APOO, TSFM, FCGR2A, CHCHD6, SVIL, SLC19A3, TNFAIP3, ABCC8, TBX20,
ISCA1, MLST8, RET, EHD3, TANGO2, MC4R, LRP2, TPP1, GNRH1, CUL1, PLN, KDM1A, BRCA2, PHB2, CCRL2, CALCR, ARG2, METTL21C, SIRT7, HSPA1A, IGFBP1, ACVR1C, E2F1, NDUFB11, NUP210,
TIMMDC1, TSG101, OCA2, SLCO2A1, AHCY, DTNBP1, CCR6, TOP1, DPP6, NUP62, UQCRQ, ITGB1BP2, CACNA1B, OGG1, SIX4, ROCK1, NFATC4, SMDT1, TRPC4, IL1RAPL1, KIF5B, IL11, SDF4, DIO2, SELENOW,
DDX6, SMG8, ITGA4, TUFM, SYK, PLEKHA3, CDKN3, NOX1, PRPF8, PARS2, SOCS1, BCL6, RNASEH2B, MMP7, PLIN2, MARS1, CAPN8, SLC1A3, WARS2, PF4, TRIT1, MLIP, MTHFD2, FLT1, MAP3K5,
PLIN5, PRKAG3, STAC2, GLUL, TSHR, TRUB2, RANGAP1, NEK1, SLC6A6, TNNC1, RBM7, OAS1, ADCY10, MAML1, DKC1, LOC102723407, LGALS9, HSD11B1, CISH, SCN9A, CCL19, SERPINA5, TRPM4, TOP1MT, POLR2A,
TXNRD2, TRPA1, LAMA5, ADIPOR1, SYNPO2L, DEPTOR, EZR, MYLK, FSCN1, EPAS1, TSPO, TUBB, GTF2H2C, SRSF7, COX8A, CCL20, MMP12, LYRM7, TOE1, TGFA, MYL12B, XPR1, WNT4, PSMD11, SMYD1,
PIAS4, HSD17B10, WRAP53, FGFR2, NCOR2, DDX17, GLP1R, TXN2, DAB1, HSPE1, MGP, JSRP1, MTTP, LEPR, GSK3A, PUS7, ATP1A3, CACNA1D, DISC1, ZFYVE26, CDKL5, SLC22A8, OCLN, COL5A2, CR2,
TNFRSF13C, MTFMT, ADAM17, LY96, AZGP1, SYNJ1, STX17, NPC2, ITGB4, PRKD2, CIDEA, DHODH, BFSP2, FGFR4, MIF, GATA3, CCNL2, SRD5A3, SERPINA3, FASTK, TIMP3, PLOD1, BIRC5, SHC2, COL9A3,
PLCL1, NTF4, NEUROD1, PITX3, GDF3, CEL, RPS6KA1, SRP72, CTNNA3, TET1, C4B, RBM24, CRYM, GSDMD, GJC1, MMP10, TRIM71, NMNAT1, GLS2, EIF4B, SMNDC1, PDGFB, PAEP, VPS54, DHFR2,
AGFG1, ACTN4, HDAC5, PRX, HAVCR2, MCAM, DLL1, HCRT, PSMA3, SH2D3A, PARN, CD1C, TOR1AIP2, NR1D1, ZKSCAN7, SP1, FGFR3, JAG2, CDK5RAP1, CTSC, USH1C, PNPLA6, WDFY4, RAD51, NCF2,
PON1, CAVIN3, LGALS9B, KCNK2, CYP27B1, COL14A1, MRPS7, RPUSD4, TRH, EFNA5, DDX3X, GC, RBPJ, HPX, FNIP1, UQCRB, MSN, COQ10A, CAVIN2, RNASEH2A, TIMM50, ARF1, MFSD8, LGALS9C, SUCO,
DHX58, SAA2, KLC1, TRAK1, CHKA, CBX3, WDR45, RGN, DGAT1, FDXR, MCUB, RDX, CYC1, BCLAF1, PPT1, CCL18, ITIH4, SLC25A46, GPI, MSC, APOOL, MTMR12, RUBCN, DPT, BAG2,
ANGPTL4, ASNS, MKX, IDO2, EMG1, SLC25A38, NMRK1, SNAI1, RBM39, SIRT5, GFM1, HAVCR1, CLK4, TSC22D3, COL4A3, SMG5, TRUB1, TBX6, CCN4, NONO, ATP2A3, SHANK3, UBE2I, RTN4, VASP,
KIF5C, LITAF, GLS, PHOX2B, ADSL, NDUFAF2, DNAJB4, RPP25, DIO3, UNG, RAPGEF3, GMPPA, OXCT1, RBM4, PDLIM1, ADAM10, ATP1A2, CYP2E1, PRKD3, IGFN1, CSH1, ANGPT2, SNRPE, SUMO2, SERPING1,
WASHC5, QARS1, HDAC8, MGLL, DRD2, COL4A5, PANX1, NDUFA11, CYBA, LIMS2, ASCL1, BCAT2, ATXN7L2, DCP2, NPHS1, OGDH, SRP19, AIM2, SLC52A2, CALM1, PHAX, P4HB, ALYREF, CSH2, PSME1,
TMEM126B, DDX5, NFE2, NAGK, ADAMTS4, GCLC, LSM4, VLDLR, PGAM5, SORT1, NUBP2, EMX1, MUC5B, IRF9, SLC2A2, PI3, TEAD1, CBX5, TBC1D4, PUF60, KIF6, SMAD5, SPHK1, DELE1, PTGDR,
EPS15, CLASP1, TAX1BP1, S100A1, QKI, KCNN3, CDC42SE1, CD82, SP2, TYRP1, AGTR2, GYG2, GRM5, H2AX, AKR1B1, LDHC, BMP10, CALM2, SLC25A31, PSMA7, MAP3K7, PRMT7, VPS13C, NXF1, KIF1B,
SESN1, ATP5IF1, PPP3CB, PSAT1, CD1D, SUCLG2, DACT1, EPM2A, EXO1, RIPK3, NMNAT2, RPUSD3, COXFA4, APEX1, A2M, HEY1, FASN, SLC52A3, KLF2, APOA2, SRSF10, FBXL22, BTNL2, PLAU, TTPA,
MMP8, CRYGC, IFI6, SMARCA2, PALLD, HBEGF, TXNDC9, CD2, COL19A1, GATA6, LAMA3, SLC22A2, ITGB3, ICMT, SIRT4, TUBB2A, ADA2, HSPBP1, TSEN34, ASPN, RBM17, CCNA2, FBXO21, AMFR, HNF1A

Gene list: Myopathy
A muscular disease in which the muscle fibers do not function resulting in muscular weakness. (Experimental Factor Ontology, EFO_0004145)
